Organism: Mus musculus
Source: miRecords validated targets

Validated targets (2):
- Vcan (versican): PMID 19004786
- Aldh1a2 (aldehyde dehydrogenase family 1, subfamily A2): PMID 19004786

microRNA: mmu-miR-138
